malate transmembrane transport
Canis lupus familiaris, Gene Ontology annotations

A process in which a malate ion is transported across a membrane.

Identifier: GO:0071423
Synonyms: malate membrane transport; transmembrane malate transport
Parent terms: is a malate transport; is a carboxylic acid transmembrane transport
Aspect: biological process
Evidence codes: IBA biological aspect of ancestor; IEA electronic annotation

Genes annotated directly (3):
- SLC25A10 (solute carrier family 25 member 10): involved in, IBA
- UCP2 (uncoupling protein 2): involved in, IEA
- SLC25A11 (solute carrier family 25 member 11): involved in, IEA
